Organism: Rattus norvegicus
Source: Rat Genome Database disease ontology annotations
Evidence codes: ISO sequence orthology

Genes annotated directly (1):
- Rab11b (RAB11B, member RAS oncogene family): ISO from OMIM; ISO from ClinVar PMID:25741868

Disease: neurodevelopmental disorder with ataxic gait, absent speech, and decreased cortical white matter
An autosomal dominant intellectual developmental disorder characterized by severely delayed psychomotor development apparent from infancy including delayed and difficulty walking, intellectual disability, and absent speech; decreased cortical white matter often with other brain anomalies; and variable additional features including hip dysplasia, tapering fingers, and seizures that has material basis in heterozygous mutation in the RAB11B gene on chromosome 19p13.
Identifier: DOID:0070753
Synonyms: NDAGSCW; RAB11B-RELATED CONDITION
Parent terms: is a autosomal dominant intellectual developmental disorder; is a Leukoencephalopathies
